# Precursor B cell - Bone Marrow

Organism: Homo sapiens
Source: Enrichr library HuBMAP ASCTplusB augmented 2022
Set type: marker genes of a cell type
Resource: https://hubmapconsortium.github.io/ccf-asct-reporter/

Genes (102):
- CD22 (CD22 molecule)
- IGHD (immunoglobulin heavy constant delta)
- IGKV1-5 (immunoglobulin kappa variable 1-5)
- ACP5 (acid phosphatase 5, tartrate resistant)
- IGHV3-30 (immunoglobulin heavy variable 3-30)
- SFMBT2 (Scm like with four mbt domains 2)
- SPOCK2 (SPARC (osteonectin), cwcv and kazal like domains proteoglycan 2)
- RASGRP1 (RAS guanyl releasing protein 1)
- IGLC3 (immunoglobulin lambda constant 3 (Kern-Oz+ marker))
- CTD-2207O23.3
- CD247 (CD247 molecule)
- TTC21A (tetratricopeptide repeat domain 21A)
- IGHA1 (immunoglobulin heavy constant alpha 1)
- PAX5 (paired box 5)
- IGHV3-7 (immunoglobulin heavy variable 3-7)
- CLEC17A (C-type lectin domain containing 17A)
- KCNA3 (potassium voltage-gated channel subfamily A member 3)
- IGHV1-2 (immunoglobulin heavy variable 1-2)
- GRAP (GRB2 related adaptor protein)
- CD79A (CD79a molecule)
- IGLV3-21 (immunoglobulin lambda variable 3-21)
- IGLV3-19 (immunoglobulin lambda variable 3-19)
- CD6 (CD6 molecule)
- IGHV3-21 (immunoglobulin heavy variable 3-21)
- ALOX5 (arachidonate 5-lipoxygenase)
- UNC5CL (unc-5 family C-terminal like)
- SP140 (SP140 nuclear body protein)
- CD19 (CD19 molecule)
- MS4A1 (membrane spanning 4-domains A1)
- PLEKHG1 (pleckstrin homology and RhoGEF domain containing G1)
- IGHG1 (immunoglobulin heavy constant gamma 1 (G1m marker))
- IL10RA (interleukin 10 receptor subunit alpha)
- DTX1 (deltex E3 ubiquitin ligase 1)
- IGLV2-14 (immunoglobulin lambda variable 2-14)
- CASZ1 (castor zinc finger 1)
- GVINP1 (GTPase, very large interferon inducible pseudogene 1)
- KIF21B (kinesin family member 21B)
- SLAMF1 (signaling lymphocytic activation molecule family member 1)
- IGHV3-33 (immunoglobulin heavy variable 3-33)
- IGHV1-69-2 (immunoglobulin heavy variable 1-69-2)
- ABCB4 (ATP binding cassette subfamily B member 4)
- ZAP70 (zeta chain of T cell receptor associated protein kinase 70)
- RP11-12J10.3
- FCMR (Fc mu receptor)
- FCRL3 (Fc receptor like 3)
- PDE1B (phosphodiesterase 1B)
- IGHV3-74 (immunoglobulin heavy variable 3-74)
- N4BP3 (NEDD4 binding protein 3)
- SIT1 (signaling threshold regulating transmembrane adaptor 1)
- IGKV3-20 (immunoglobulin kappa variable 3-20)
- CARMIL2 (capping protein regulator and myosin 1 linker 2)
- IGHV3-23 (immunoglobulin heavy variable 3-23)
- CCDC88C (coiled-coil and HOOK domain protein 88C)
- IGKC (immunoglobulin kappa constant)
- HLA-DOB (major histocompatibility complex, class II, DO beta)
- IGKV3-11 (immunoglobulin kappa variable 3-11)
- IGLV1-40 (immunoglobulin lambda variable 1-40)
- TRAC (T cell receptor alpha constant)
- IGKV4-1 (immunoglobulin kappa variable 4-1)
- IGLV1-44 (immunoglobulin lambda variable 1-44)
- ZNF831 (zinc finger protein 831)
- SLAMF6 (SLAM family member 6)
- IGHM (immunoglobulin heavy constant mu)
- DENND1C (DENN domain containing 1C)
- CARD11 (caspase recruitment domain family member 11)
- IGHG3 (immunoglobulin heavy constant gamma 3 (G3m marker))
- FCER2 (Fc epsilon receptor II)
- LILRB1 (leukocyte immunoglobulin like receptor B1)
- IGHV4-39 (immunoglobulin heavy variable 4-39)
- IRF4 (interferon regulatory factor 4)
- CD5 (CD5 molecule)
- WAS (WASP actin nucleation promoting factor)
- IGLV1-47 (immunoglobulin lambda variable 1-47)
- GPR132 (G protein-coupled receptor 132)
- LCK (LCK proto-oncogene, Src family tyrosine kinase)
- ITGB7 (integrin subunit beta 7)
- IGHV4-34 (immunoglobulin heavy variable 4-34)
- P2RY10 (P2Y receptor family member 10)
- IGHV1-18 (immunoglobulin heavy variable 1-18)
- TCL1A (TCL1 family AKT coactivator A)
- PRF1 (perforin 1)
- KLHL14 (kelch like family member 14)
- IGLC2 (immunoglobulin lambda constant 2)
- CD72 (CD72 molecule)
- BLK (BLK proto-oncogene, Src family tyrosine kinase)
- IGKV2-30 (immunoglobulin kappa variable 2-30)
- PPP1R16B (protein phosphatase 1 regulatory subunit 16B)
- FCRL1 (Fc receptor like 1)
- IL2RB (interleukin 2 receptor subunit beta)
- LEF1 (lymphoid enhancer binding factor 1)
- IGLV1-51 (immunoglobulin lambda variable 1-51)
- PATL2 (PAT1 homolog 2)
- IGHV4-59 (immunoglobulin heavy variable 4-59)
- TNFSF8 (TNF superfamily member 8)
- DNAJB13 (DnaJ heat shock protein family (Hsp40) member B13)
- ANO9 (anoctamin 9)
- UCP3 (uncoupling protein 3)
- IL24 (interleukin 24)
- TBX21 (T-box transcription factor 21)
- CXorf65 (chromosome X open reading frame 65)
- WDFY4 (WDFY family member 4)
- IGHV5-51 (immunoglobulin heavy variable 5-51)
